Transcription factor: ZFP82 (ZFP82 zinc finger protein)
Species: Homo sapiens
Database: ChEA3 tissue library, pancreas
Content: genes co-expressed with the factor in samples of this tissue

Co-expressed genes (300):
ZNF583, PHAF1, ZNF527, TRNAU1AP, ZNF345, ZNF85, TIMM10B, SLC25A51, C17orf75, ZNF567, NME6, ZNF790, ZNF563, WNT9B, ZNF620, TLCD5, ZNF669, MTFMT, ZNF829, ZNF529, AGXT, BBIP1, PAAF1, NKAPP1, ZNF250,
COQ10A, STKLD1, UBE3D, ZNF660, ZNF382, PDCD6IPP2, ZNF681, RP11-33B1.1, NPAP1, ZFP14, TMEM116, RAD1, FAM153CP, ZNF566, LRRC49, LRRD1, C12orf43, CCDC38, NUP42, ZNF490, DTWD1, PPHLN1, ZNF431, LYRM4, RPAIN,
NDUFAF6, FSD2, NDUFA9, PRR19, RP11-176H8.1, CFL1P1, PRXL2C, RRP8, PSMD9, DRC8, LRRC28, TMEM78, RP11-722G7.1, RP11-209M4.1, EXOG, NDUFAF5, TMSB15B, ZNF273, GTPBP8, IFT38, WWOX, SMIM8, SIRT5, IAH1, YAF2,
IFT22, COX18, TMEM220, CEACAM22P, PSTK, AMN1, ETFBKMT, ZBTB3, LRTOMT, METTL6, IDO2, CHRNB1, SLC25A33, PTGR2, ZC3H8, RP11-566K19.12, DLEU1, MED28, MRPL48, ZNF716, DET1, BCAS4, PCDH11Y, RNF8, SPATA7,
CMC2, DUSP11, AAMDC, SLC19A4P, ZNF570, FAXC, RP11-111M22.2, RP11-648O15.1, ZNF557, TAS2R4, CNBD2, CEP76, PIGBOS1, LLPH, PABPC1P11, DDX25, MAPDA, ZNF599, TRIM13, C2orf92, CTB-167G5.6, STMND1, NIT2, MRPS17P1, CTC-454I21.3,
EXD1, ZNF677, BPHL, MYCBPAP, MED15P9, TRMT10B, ELP4, ZNF347, RP11-153I24.5, DAND5, P2RX5-TAX1BP3, MAP1LC3C, FAAP24, KIF9, SUGT1, VCF2, RBM4B, RP11-124D2.7, LRP2BP, HYPK, AC110926.4, DFFB, ZNF891, ACYP2, CIDECP1,
ZNF20, RP11-382D8.5, DOCK8-AS1, BNIP3P28, INGX, SLC47A1, ZNF684, RPP14, OR7D2, PDE6A, DIABLO, RABEPK, ASB18, IDNK, ABHD1, TMEM18, TRMT11, ZNF843, ZNF19, MPC2, DNAJC24, CMB9-22P13.1, FAM227B, ZNF383, ARMCX7P,
CFAP68, CFAP97D1, LRRN4CL, RBM34, HYKK, ZNF571, HDIP1, TRAPPC4, CERS5, NUDCD2, LIPT1, ARIH2OS, ERVK3-1, CTC-539A10.7, AP006285.1, AP006285.2, SEPTIN7P2, ZNF665, C1orf52, ZNF675, CCDC163, HSCB, SWSAP1, ZNF90, TYW5,
ARSG, AK9, MMAB, NLRP5, ATCAY, ZNF585A, RP11-2I17.1, HMGB1P39, RP11-290L7.5, SDHAF2, GTF2H5, TERF1, ZNF835, XKR9, SPRYD4, PKD2L2, TCF23, RP5-961K14.2, ZIK1P1, FRA10AC1, POU5F2, SPATA33, OARD1, ZNF225, PMCHL1,
IRAK1BP1, ZNF253, SETD6, ZNF442, RAD17P2, UPB1, ZNF619, PPP5D1P, SIRAL1, ZNF875, ELOCP33, SMIM12, TSEN2, ACSL6, LRRC34, ZNF826P, PLA2G2C, ZNF16, TAF8, OLA1P2, ASRGL1, RPS20P22, PCID2, AMZ2P1, SNTG1,
ZNF7, ZNF738, ADIPOQ, ARL3, PMF1, CA6, FAM204A, CNNM2, ZNF626, AC005176.2, RP11-266I3.1, RABIF, RNF115, CRX, SENP8, GEMIN6, GTF2H2, TSLIG1, ATAD3C, COQ6, KCTD19, LRRC57, DERL2, RP11-77H9.1, NSMCE2,
RMND1, ZNF793, CYP3A43, NKAP, ZNF283, ZNF713, KATNBL1, ATP1B4, ZNF487, TVP23C, BTF3L4, MINAR2, TATDN3, NSG1, IZUMO2, TM2D3, RSPH9, CFAP418, ITGAE, RP11-44D5.1, ILKAP, ACOT13, AC073065.3, WDR83, TMEM68
